abnormal acetabular fossa morphology
Mus musculus, Mouse Genome Informatics, Mammalian Phenotype annotations of single-gene genotypes

any structural anomaly of the roughened depression in the acetabular floor which extends superiorly from the acetabular notch and hosts the ligamentum teres

Identifier: MP:0030838
Parent terms: is a abnormal pelvic girdle bone morphology

Genes whose perturbation gives this phenotype (1):
- Fign (fidgetin): Fign<fi>/Fign<fi>
